Organism: Homo sapiens
Source: KEA3, PTMsigDB library
Content: substrates from PTMsigDB

Substrates (21):
- ABCG2 (ATP binding cassette subfamily G member 2 (JR blood group))
- AR (androgen receptor)
- BAD (BCL2 associated agonist of cell death)
- CDKN1A (cyclin dependent kinase inhibitor 1A)
- CDKN1B (cyclin dependent kinase inhibitor 1B)
- CXCR4 (C-X-C motif chemokine receptor 4)
- FOXO3 (forkhead box O3)
- FOXP3 (forkhead box P3)
- H3C1 (H3 clustered histone 1)
- HBP1 (HMG-box transcription factor 1)
- IRS1 (insulin receptor substrate 1)
- IRS2 (insulin receptor substrate 2)
- MAP3K5 (mitogen-activated protein kinase kinase kinase 5)
- MARK3 (microtubule affinity regulating kinase 3)
- MDM2 (MDM2 proto-oncogene)
- NKX3-1 (NK3 homeobox 1)
- POU5F1 (POU class 5 homeobox 1)
- RELA (RELA proto-oncogene, NF-kB subunit)
- RUNX3 (RUNX family transcription factor 3)
- SKP2 (S-phase kinase associated protein 2)
- UHRF1 (ubiquitin like with PHD and ring finger domains 1)

Kinase: PIM1 (Pim-1 proto-oncogene, serine/threonine kinase)
